Arenaviridae infectious disease
Homo sapiens, Rat Genome Database disease ontology annotations

A viral infectious disease that results in infection in rodents and humans, has material basis in Arenaviridae viruses.

Identifier: DOID:3944
Synonyms: Arenaviridae Infection; arenaviridae infections; Arenavirus Infection; arenavirus infections
Parent terms: is a RNA Virus Infections
Child terms with annotated genes: lymphocytic choriomeningitis (15); Lassa fever (1)
Evidence codes: EXP inferred from experiment; ISO sequence orthology

Genes annotated directly (7):
- ATM (ATM serine/threonine kinase): ISO PMID:21641396
- CD1D (CD1d molecule): ISO PMID:32153566
- IL21 (interleukin 21): ISO PMID:21423809
- IL27 (interleukin 27): ISO PMID:29593047
- MAPK8 (mitogen-activated protein kinase 8): ISO PMID:11927625
- STAT2 (signal transducer and activator of transcription 2): ameliorates, ISO PMID:15723812
- TFRC (transferrin receptor): EXP from CTD PMID:17287727

Further genes annotated to more specific terms (15):
- DAG1 (dystroglycan 1)
- IFNGR1 (interferon gamma receptor 1)
- CD274 (CD274 molecule)
- IFNAR1 (interferon alpha and beta receptor subunit 1)
- CLEC12A (C-type lectin domain family 12 member A)
- NCR1 (natural cytotoxicity triggering receptor 1)
- IRF7 (interferon regulatory factor 7)
- IRF9 (interferon regulatory factor 9)
- NFKB2 (nuclear factor kappa B subunit 2)
- IL21R (interleukin 21 receptor)
- WAS (WASP actin nucleation promoting factor)
- NFKB1 (nuclear factor kappa B subunit 1)
- IL33R (interleukin 33 receptor)
- PDCD1 (programmed cell death 1)
- STAT1 (signal transducer and activator of transcription 1)
